Organism: Homo sapiens
Source: KEA3, Cheng.PPI library
Content: binding partners compiled by Cheng and colleagues

Interacting proteins (143):
AHNAK, AHSG, AKT1S1, AKT2, AKTIP, ALYREF, APOH, APPL1, AR, ASXL1, ATXN1, BAD, BCL10, BCL2L11, BPGM, BRAF, BRCA1, CAMKK1, CASP3, CASP9, CCDC88A, CDC37, CDKN1A, CDKN1B, CHEK1,
CHUK, COMMD1, CREB1, DLC1, DNAJB1, EIF4EBP1, EP300, ESR1, ESR2, EZH2, FANCA, FOXO1, FOXO3, FOXO4, GAB2, GATA1, GATA2, GRB10, GSK3A, GSK3B, H2BC21, HMOX1, HSP90AA1, HSP90AB1, HTT,
IKBKB, IKBKG, ILK, IMPDH2, IRAK1, IRS1, ITGB3, ITPR1, KAT2B, KHSRP, KRT10, MAP2K4, MAP3K11, MAP3K5, MAP3K8, MAPK8IP1, MAPKAPK2, MAPT, MDM2, MDM4, METTL1, MS4A2, MST1R, MTCP1, MTOR,
MXD1, NCF1, NCOA4, NOS3, NR4A1, PAK1, PDE3B, PDK2, PDPK1, PEA15, PEBP4, PFKFB2, PHB2, PI4K2B, PIK3R1, PKN2, PLCG1, PLXNA1, PPARGC1B, PPL, PPM1A, PPP2CA, PPP2R1A, PRKCQ, PRKCZ,
PRKDC, PTEN, PTPN1, RAB3D, RAC1, RAF1, RHEBL1, RPS27A, RPS6KB1, S1PR1, SERTAD4, SETDB1, SFN, SH2B2, SH3RF1, SIRT1, SMAD2, SMAD3, SMAD4, SMAD7, SORBS2, SRC, STAT1, STK4, STUB1,
TCL1A, TCL1B, TCL6, TERT, THEM4, TNFSF11, TOPBP1, TRIB3, TSC1, TSC2, UXS1, VEGFA, VIM, WNK1, XIAP, YAP1, YBX1, YWHAZ

Kinase: AKT1 (AKT serine/threonine kinase 1)
